# platelet maturation

Organism: Rattus norvegicus
Source: Gene Ontology annotations
Aspect: biological process
Evidence codes: IEP expression pattern

A developmental process, independent of morphogenetic (shape) change, that is required for a platelet to attain its fully functional state. A platelet is a non-nucleated disk-shaped cell formed by extrusion from megakaryocytes, found in the blood of all mammals, and mainly involved in blood coagulation.

Genes annotated directly (1):
- Fgg (fibrinogen gamma chain): involved in, IEP PMID:1991167

Identifier: GO:0036345
Parent terms: is a cell maturation
